Edg-2 lysophosphatidic acid receptor binding
Macaca mulatta, Gene Ontology annotations

Binding to an Edg-2 lysophosphatidic acid receptor.

Identifier: GO:0031755
Synonyms: LPA1 receptor binding
Parent terms: is a endothelial differentiation G protein-coupled receptor binding
Aspect: molecular function
Evidence codes: IEA electronic annotation

Genes annotated directly (2):
- GRK2 (G protein-coupled receptor kinase 2): enables, IEA
- RALA (RAS like proto-oncogene A): enables, IEA
